Organism: Homo sapiens
Source: singleCellBase
Tissue: Testicle

Markers, PMID 30315278 (5):
AMH, BEX2, PRND, SOX9, WFDC2

Markers, PMID 31928944 (1):
SOX9

Markers, PMID 33173058 (1):
- SOX9 (SRY-box transcription factor 9)

Markers, PMID 32283711 (4):
CLU, CITED1, FATE1, DEFB119

Cell type: Sertoli cells, Testicle
Papers: The adult Human testis transcriptional cell atlas | The Dynamic Transcriptional Cell Atlas of Testis Development during Human Puberty | Single-cell analysis of developing and azoospermia Human testicles reveals central role of Sertoli cells | scRNA-seq Profiling of Human Testes Reveals the Presence of the ACE2 Receptor, A Target for SARS-CoV-2 Infection in Spermatogonia, Leydig and Sertoli Cells
